Organism: Homo sapiens
Source: Harmonizome dataset GeneRIF Biological Term Annotations
Set type: biological term
Association: gene-biological term associations from literature-supported statements describing functions of genes
Measurement: association by literature curation

Genes (8):
NFATC3, DNAJB6, HSPA5, DNAJC13, DNAJC11, HSCB, DNAJB11, KCNH2

Gene set: dnaj
